Organism: Homo sapiens
Source: Harmonizome dataset COSMIC Cell Line Gene Mutation Profiles
Set type: cell line
Association: gene-cell line associations by mutation of gene in cell line
Measurement: gene mutation by data aggregation

Genes (709):
HIVEP1, URB1, KLHL1, TFR2, VAV3, DNAH9, PDGFRA, PI4KB, OR4M2, ALPG, HOPX, INTS2, ZFAT, TCF19, DRG1, MMP14, SLC8A1, POLL, VWA3B, OR5AN1, DUS4L, ERC2, NES, CASK, DNAH7,
FLG, FAM120C, CHRND, ADAR, PTPRD, CEP70, GIPC2, DSTYK, YES1, UNC5B, CDCA7, OR2A12, CLCNKA, SEC24A, TMEM132C, NRXN1, KLHL33, OR10J3, PLCL1, DCTN2, SYNE1, BTBD7, INTS6L, SPA17, WDR64,
CCDC73, TIGIT, DSEL, SCGN, SH3PXD2A, SNAPC4, PRAMEF4, PGC, SH3KBP1, BTNL8, DYRK4, MAN1A1, YIPF2, MTMR11, CCDC7, ABL2, SCN9A, ADGRG7, PLXNA4, TECTA, GTPBP10, ZC4H2, ABCC9, MID1, GRHL1,
ZDHHC17, TARBP1, SLC8B1, OR5K1, DOCK4, DYNC1H1, CACNA2D4, NID1, KLHL31, ANXA2, RBM45, IQCH, GLIS1, C7, COL7A1, TMEM151B, POLR1B, MAP2, FOXG1, BOD1L1, LCE2D, KRTAP4-7, OPA1, OR51D1, CACNA1G,
ADAMTSL4, ERCC6, KIF19, ANGPT4, ABCA6, SPTA1, SORBS1, KCNK10, NUDT9, ZNF773, SURF6, HCRTR2, APAF1, LRRK2, MYOM3, GTPBP4, PUM1, DEGS2, ALKBH1, LRIF1, SNRPB2, BCLAF1, PRKDC, DEDD, GOPC,
PCDHB8, DNAH6, CARMIL2, ANKRD44, GOLGB1, SLCO1B3, SCN5A, UNC5D, ATP10A, DNAJC13, CLEC1A, API5, IFNLR1, OR7E5P, MIX23, GLRA2, TMEFF1, GLYAT, SCRIB, PDPR, TFDP1, TBC1D15, PCDHB14, RUNX1T1, CPA6,
SLC5A1, COLEC12, ZBP1, ZNF277, BCORL1, KCNH5, CLEC12B, POLR3B, RPGRIP1, MTG2, PPP1R13B, ARSI, KRTAP4-12, GSAP, SNTG2, GLI3, CWH43, PIK3C3, CYP3A43, SKP2, ABCA9, MAGEC3, SLC28A3, ARHGEF10L, NFE2L1,
ALDH3B2, PCDHB2, TRAPPC13, UPP1, ACAD9, CAMK2A, PLAUR, MEPE, ADCK1, CLCA2, NSMF, IQCB1, OAZ3, AQR, NR1H2, ENTREP3, GREB1L, TAS2R8, CREB5, HLA-C, SMURF2, KRT6B, RAB6B, GADL1, GPX1,
FAM53B, SLC14A1, GDPD1, CHST5, KIF25, FEM1C, NBPF10, UTRN, DNAH12, REPS2, TXNDC11, LRRC43, ZNF821, DSCAM, SENP6, RBM24, SPHKAP, ZNF532, PTPRG, IFNA10, ADAD1, ANK1, OR5M3, REG1A, MMP3,
LRP1, TBX10, MAGEB5, FAM13C, DNAJC8, MAGI2, GGPS1, OR2T2, RFWD3, IL17REL, CHD4, ADGRA1, AKAP12, DNTTIP2, RBBP6, ZNF367, CRELD1, ITGAD, TGFBI, SGF29, GALC, KEL, CFAP100, MAP7D3, CARD9,
ABCB1, TBC1D23, DCHS2, IGSF22, ESAM, HEPACAM2, DIP2B, NDUFB8, GABRG1, WDHD1, MUC16, JMJD6, NT5DC3, EIF3L, PTCHD3, MEF2A, POLR1A, ABCA3, TP53, AQP11, NFYC, TAF1L, DCAF12L2, CEP192, CD302,
EPN1, SLC4A4, OR5H1, CFAP92, ZSCAN5C, MAEA, ARHGAP11A, PLCXD3, CHAT, NUP205, SPATA6, WNT8A, NUP188, CC2D2A, DDX11, ALAS2, NOS3, OASL, ADGRL3, CACNA1S, MYH7B, LOXHD1, GIMAP1, ITPR1, FAM90A1,
KIF9, LTBP1, CMYA5, SIPA1L3, SAMHD1, BICD1, AHNAK2, FREM3, NLRP12, POU1F1, SORCS1, VCAN, P2RX6, FLNC, SGSM1, CENPK, ATP6V0A4, OBSCN, MMEL1, SLC7A1, SDK1, NOTCH1, SIN3A, MBTPS2, TBCEL,
ABCA4, FPR2, ZNF83, MARS1, ATG7, CAST, DACT2, NELL1, FBF1, CEMIP, BRF2, KCNB2, CKMT1A, FBXO45, TECPR1, PTCH2, RPH3A, ATP12A, ESPL1, MYH2, MAN2B1, RAPGEFL1, NRP1, BTBD8, LTBP2,
RPRD2, RBP3, JMJD1C, FSHR, ANKRD31, PKP4, AGAP2, TIAM1, MAPK3, PHACTR3, PCDHGC5, MICU2, NLRP3, GPN3, CD86, KAT2B, NACC1, HEATR6, KIF20B, GFI1, SPANXN3, NUP62CL, SMARCA4, TULP4, ETFBKMT,
PTPRM, VWDE, BUD13, PCDH15, SPRED3, DIDO1, KALRN, ARHGAP22, CNGA3, FAM111B, NIT1, SESTD1, NALCN, PCLO, CD1E, ASPRV1, DHTKD1, GRM8, DLG4, OR52M1, SYNE2, CCNB3, GRB14, ATP2B1, ZNF845,
MYL4, SERPINE1, FGF10, ITGAM, NLGN1, NDST3, MYCBP2, RIN3, PCSK4, GABRG2, PRAMEF1, OR52A5, EPS8, ATP9A, ZNF804B, IFT122, PNLIP, GGA1, USP15, GRIA4, ABCC2, TCP10L3, CNTN3, SNRPN, NOMO3,
LILRB4, APLP1, BPIFB6, SCNN1B, KRTAP4-9, STX19, PCDHB5, RPL27A, MUC4, BTD, ADCY2, ACSBG1, LUC7L2, SH2D1B, FAM193B, KDM5A, ZYG11B, DNAJC7, GPSM2, CWC22, TMPRSS11F, SLC14A2, F9, PIK3R1, DDR2,
BBS1, LRATD1, MARCHF11, KCNH7, YTHDF3, SLC6A11, SLC44A4, RAPH1, PLEKHA5, LDB2, PIMREG, SLF1, ARIH2, ACOT8, ZNF582, MS4A1, PLCH1, NXPE2, SEC31A, PPFIA1, SCN1A, EFNA1, GPC2, TOPBP1, ICE2,
DENND6B, EYS, MND1, MYO5C, UGT2B11, XPO1, FIZ1, SLC30A6, FLCN, EXOC8, BSN, SCIN, HDAC9, FHIP2A, SLC4A2, DRC1, FILIP1, CCDC183, BEND2, NCAPD3, OR1C1, EDNRB, CNTN6, KMT2D, SRXN1,
PPP2R2B, HRAS, SERPINC1, GGT7, HTT, CLMN, ZFAND4, REST, GJA10, CNOT1, ABCA13, POTEF, WFS1, CDC42BPG, GAB2, AP2A2, ESR2, LHX8, AMZ1, TCF20, USH2A, DUSP22, SLC9A4, PAX6, GNPTAB,
CREM, ADGRD1, MAPKAPK3, KLHL40, ABCA2, CIC, RANGAP1, TBL3, OVCH1, SLC2A3, NUMA1, KIAA1671, OTOP3, SLC9A5, NBAS, TRPC5, BRD8, TRAPPC12, TSHZ2, PCDHA5, POTED, KDM1A, PTPN21, CSMD3, VEZF1,
SEMA5B, OR2AG2, SGCZ, HS2ST1, MDH1B, DHX8, HOXA6, ESYT3, ABCB5, MYH7, CETN3, CADM3, DCC, CCDC112, HOOK3, MNMIP1, TAP1, CTAGE1, TMEM229A, PCNX3, SNTG1, DCLK1, UNC13C, STC2, PCDHA11,
DNAH11, USP14, MKI67, MS4A5, ZDHHC11, ATM, HSCB, COL2A1, LAMC1, AKAP6, GSE1, HTR3B, KIFBP, DHX15, ANKZF1, CACNA1H, TASP1, GALNT2, DUSP16, ZBBX, LCMT1, PSMD6, OR2L8, INTS1, ICA1,
LRRIQ1, TRIP11, ARL16, SMARCC2, KLK4, GCKR, HHAT, C3, WFIKKN2, OR52R1, USP40, GIPC1, MTF2, NDST2, OR52A1, TPTE, IL17RC, SAMD11, PLOD2, PCDHGA5, MDN1, MED24, COX20, TPO, ANKRD30BL,
RYR2, GNL3L, MAGEB1, ZNF516, CST9LP1, NOTCH4, STXBP5, XPNPEP2, UMOD, GRIN2A, NEFH, CACNA2D2, BRD10, TIMP3, TTN, CYBB, RPTOR, TUBGCP5, FAT2, COL24A1, CYP8B1, TM9SF2, TMPRSS3, STT3A, FEZF2,
GRIN2B, PCDHA12, LRP2, CHERP, ZNF669, ATAD2B, SARS1, DIP2C, KHDC4, CCDC39, ZMYND8, MOGAT1, PTPRR, GPC5, SLC5A2, PCDHGA8, SPRTN, ERCC8, SUPV3L1, DYNC1I1, DCAF12, PPP4R4, OR10C1, AMOTL1, PEX5L,
MARK2, NOTCH2, PCM1, ANKRD27, ATG9A, SETD5, SETD4, TRAF4, CYLD, ARHGEF26, HIGD2B, HARS1, KSR1, NCKAP5, USP41P, SLC29A2, PCDHA7, WAS, ZNF80, ATP10D, OR10W1, OGDHL, SLFN5, BRWD1, SVIL,
STIM2, ACIN1, DCSTAMP, SIGLEC5, PLCE1, CEP104, MYH11, ANO6, STX10

Gene set: HCC-366
